Phenotype: resistance to chemicals: increased (2,2'-bipyridine)
Species: Saccharomyces cerevisiae S288C
Database: Saccharomyces Genome Database phenotype annotations
Parent terms: is a resistance to chemicals: increased

Genes whose perturbation gives this phenotype (1):
- SPO21 (Spo21p): null, large-scale survey PMID:10407277
